microRNA set: glycine hydroxymethyltransferase activity (GO:0004372)
Species: Mus musculus
Database: miEAA, GO Annotations indirect mature

microRNAs (1):
mmu-miR-30e-5p
